Disease: global developmental delay - lung cysts - overgrowth - Wilms tumor syndrome
Species: Homo sapiens
Database: GenCC gene-disease validity submissions
Identifier: MONDO:0018445

Genes (1):
- DICER1 (dicer 1, ribonuclease III): limited (unknown, Labcorp Genetics (formerly Invitae)) PMID:24676357 PMID:33208384
